Gene list: int9L(WBbt:0004347)
Species: Caenorhabditis elegans
Database: WormEnrichr library Anatomic Associations WormBase 2018
Set type: genes associated with an anatomical structure

Genes (9):
- mir-786 (ncRNA)
- nhr-79 (Nuclear hormone receptor family member nhr-79;Nuclear receptor domain-containing protein)
- F53H8.3 (Major facilitator superfamily (MFS) profile domain-containing protein)
- elt-2 (Transcription factor elt-2)
- mir-240 (ncRNA)
- srh-2 (G protein-coupled receptor;Serpentine Receptor, class H)
- aqp-8 (Aquaporin-9)
- vav-1 (Protein vav;Protein vav-1)
- rpl-5 (Large ribosomal subunit protein uL18)
